# purine ribonucleotide catabolic process (GO:0009154)

Organism: Caenorhabditis elegans
Source: WormEnrichr library GO Biological Process AutoRIF Predicted zscore
Set type: genes predicted for the term from their co-expression with genes already linked to it

Genes (200):
aat-5, abts-3, acy-1, acy-2, aex-3, amt-3, apt-9, arcp-1, arrd-6, bug-1, C03H5.6, C26D10.6, C29H12.6, cab-1, cah-6, cal-4, camt-1, ccb-1, cdka-1, cest-19, cfi-1, cha-1, che-12, ckk-1, ckr-2,
cla-1, clh-2, clip-1, cmk-1, cpna-5, daf-37, daf-5, dgk-1, dgk-3, dgk-5, DH11.5, dlk-1, dmsr-1, dmsr-8, dop-2, dop-5, dyc-1, dyn-1, eat-4, egl-10, egl-19, egl-2, egl-21, egl-8, exp-2,
F10E7.9, F19C6.3, F20D6.8, F21D12.3, F28E10.1, F32B5.7, F54E4.3, F54G2.1, F57C7.4, flp-1, fmil-1, frm-3, frm-8, gar-1, gar-2, gbb-1, gbb-2, gfrl-1, glb-24, glb-25, glc-3, glr-5, gpa-7, gpcp-1, gpr-158,
H01G02.3, H10E21.5, H11E01.3, hda-4, hif-1, hlh-30, ida-1, ilcr-1, inx-1, jip-1, jnk-1, jph-1, K02F2.5, K05F1.6, kcc-2, kcnl-1, kcnl-3, kin-1, kin-29, klp-4, kvs-3, lec-3, lev-10, lgc-39, lgc-56,
lim-9, madd-4, marc-5, mec-1, mfsd-6, mgl-3, mpz-1, nca-2, ncx-4, nep-11, nep-21, nep-26, nhr-1, nlp-14, npr-2, npr-7, nrsn-1, nrx-1, nssp-70, olrn-1, pde-1, pde-3, pde-4, pdf-1, pdfr-1,
pghm-1, pitp-1, plc-1, pll-1, prhg-1, ptl-1, ptp-3, qui-1, rab-3, rbf-1, rga-6, rgs-6, rhgf-1, rimb-1, rpy-1, sad-1, sbt-1, scd-2, seb-3, shk-1, shl-1, sipa-1, slo-1, slo-2, snt-4,
sol-1, srsy-2, sul-2, syd-1, T12A7.2, T13H5.1, T28D6.4, T28D6.5, tag-180, tax-6, tbc-16, tbc-8, tmc-1, tmem-132, tom-1, tpa-1, trk-1, trp-2, twk-17, twk-2, twk-43, tyra-3, ubc-17, unc-1, unc-10,
unc-103, unc-104, unc-13, unc-14, unc-18, unc-2, unc-25, unc-36, unc-41, unc-43, unc-49, unc-58, unc-7, unc-73, unc-77, unc-79, unc-80, unc-9, VM106R.1, W05H12.1, Y54G2A.26, Y73F8A.5, ZC581.9, zfh-2, ZK265.7
